Organism: Danio rerio
Source: ZFIN single-gene phenotypes, by affected structure or process
Aspect: biological process

Genes whose perturbation gives this phenotype (2):
- bace2 (beta-secretase 2): (disrupted) bace2<hu3332/hu3332>; ue101Tg; ue102Tg ZDB-PUB-130605-6
- exosc8 (exosome component 8): (disrupted) WT + MO1-exosc8 ZDB-PUB-140706-19

Further genes annotated to more specific terms (6):
adgrg6, bace1, eif2b3, ndrg4, prnprs3, sec63

Phenotype: myelination of lateral line nerve axons
The formation of compact myelin sheaths around the axons of a lateral line nerve.
Identifier: GO:0048897
Parent terms: is a myelination
Child terms with annotated genes: myelination of anterior lateral line nerve axons (1); myelination of posterior lateral line nerve axons (5)
